Behr syndrome
Saccharomyces cerevisiae S288C, Alliance of Genome Resources disease annotations

A nervous system disease characterized by early-onset optic atrophy, ataxia, pyramidal signs, spasticity, and intellectual disability that has material basis in homozygous or compound heterozygous mutation in the OPA1 gene on chromosome 3q29.

Identifier: DOID:0111580
Synonyms: ABORTIVE CEREBELLAR ATAXIA; Abortive cerebellar ataxia (BEHRS); BEHRS; infantile hereditary optic atrophy, Behr complicated form of; infantile hereditary optic atrophy, with neurologic abnormalities; optic atrophy in early childhood, associated with ataxia, spasticity, mental retardation, and posterior column sensory loss
Parent terms: is a autosomal recessive disease; is a intellectual disability; is a syndrome; is a optic atrophy; is a Hearing Loss; is a Ataxia; is a Spasm
Evidence codes: IEA electronic annotation; ISS sequence or structural similarity

Associated genes (1):
- MGM1 (dynamin-related GTPase MGM1): implicated via orthology, IEA based on OPA1 (Hsa) | implicated, ISS based on OPA1 (Hsa) PMID:28494813
